Organism: Rattus norvegicus
Source: Alliance of Genome Resources disease annotations
Evidence codes: IEA electronic annotation

Associated genes (1):
- Ceacam16 (CEA cell adhesion molecule 16, tectorial membrane component): implicated via orthology, IEA based on CEACAM16 (Hsa)

Disease: autosomal dominant nonsyndromic deafness 4B
An autosomal dominant nonsyndromic deafness that has material basis in mutation in the CEACAM16 gene on chromosome 19q13.
Identifier: DOID:0110574
Synonyms: autosomal dominant deafness 4B; autosomal dominant nonsyndromic hearing loss 4B; DFNA4B
Parent terms: is a autosomal dominant nonsyndromic deafness
